Organism: Homo sapiens
Source: Harmonizome dataset GO Biological Process Annotations 2015
Set type: biological process

Genes (7):
- ACHE (acetylcholinesterase (Yt blood group))
- CAMK2B (calcium/calmodulin dependent protein kinase II beta)
- IFNG (interferon gamma)
- LAMA2 (laminin subunit alpha 2)
- TAC1 (tachykinin precursor 1)
- TACR1 (tachykinin receptor 1)
- UTS2 (urotensin 2)

Gene list: regulation of synaptic transmission, cholinergic
Any process that modulates the frequency, rate or extent of cholinergic synaptic transmission, the process of communication from a neuron to another neuron across a synapse using the neurotransmitter acetylcholine. (Gene Ontology, GO_0032222)
Link: http://amigo.geneontology.org/amigo/term/GO:0032222
